determination of digestive tract left/right asymmetry
Mus musculus, Gene Ontology annotations

Determination of the asymmetric location of various parts of the digestive tract with respect to the left and right halves of the organism. The digestive tract is the anatomical structure through which food passes and is processed.

Identifier: GO:0071907
Synonyms: determination of gut left/right asymmetry; determination of left/right asymmetry of the digestive tract
Parent terms: is a determination of left/right symmetry; part of digestive tract development
Child terms with annotated genes: determination of intestine left/right asymmetry (1); determination of stomach left/right asymmetry (1)
Aspect: biological process
Evidence codes: IEA electronic annotation; IMP mutant phenotype; ISO sequence orthology

Genes annotated directly (2):
- Ccdc40 (coiled-coil domain containing 40): involved in, ISO
- Megf8 (multiple EGF-like-domains 8): acts upstream of or within, IMP PMID:18043505

Genes annotated directly: involved in, IEA; ISO (4):
- Ccdc39 (coiled-coil domain containing 39)
- Dnaaf1 (dynein, axonemal assembly factor 1)
- Dnaaf19 (dynein axonemal assembly factor 19)
- Zic3 (zinc finger protein of the cerebellum 3)

Further genes annotated to more specific terms (1):
Nphp3
